Organism: Drosophila melanogaster
Source: Alliance of Genome Resources disease annotations
Evidence codes: IEA electronic annotation

Associated genes (1):
- sea (scheggia): implicated, CEA (P{GD17700}unspecified) PMID:34261699; CEC (Df(3R)BSC469|sea<Δ24>) PMID:30108060; CEA (sea<Δ24>) PMID:30108060; 1 more | implicated via orthology, IEA based on SLC25A1 (Hsa)

Disease: combined D-2- and L-2-hydroxyglutaric aciduria
A 2-hydroxyglutaric aciduria characterized by neonatal-onset encephalopathy with severe hypotonia, intractable seizures, respiratory distress, and lack of psychomotor development resulting in early death that has material basis in homozygous or compound heterozygous mutation in the SLC25A1 gene on chromosome 22q11.21.
Identifier: DOID:0111619
Synonyms: combined D-2-hydroxyglutaric acidemia and L-2-hydroxyglutaric acidemia; combined D-2-hydroxyglutaric aciduria and L-2-hydroxyglutaric aciduria; combined D,L-2-hydroxyglutaric aciduria; D2L2AD; D,L-2-HGA; D,L-2-hydroxyglutaric acidemia
Parent terms: is a 2-hydroxyglutaric aciduria; is a autosomal recessive disease
